mmu-miR-196b-3p
Mus musculus, DIANA-TarBase v9

Targets supported by HITS-CLIP (7):
Tigd5, H1f2, Trpv3, Kif5b, Pias2, H1f3, Ubash3b
